Organism: Homo sapiens
Source: Probes & Drugs

Targets (7):
- AAK1 (AP2 associated kinase 1): inhibitor; biochemical pActivity 6.2
- CYP2C19 (cytochrome P450 family 2 subfamily C member 19): biochemical pActivity 5.03
- CYP2C9 (cytochrome P450 family 2 subfamily C member 9): biochemical pActivity 6.0
- CYP2D6 (cytochrome P450 family 2 subfamily D member 6 (gene/pseudogene)): biochemical pActivity 5.2
- CYP3A4 (cytochrome P450 family 3 subfamily A member 4): biochemical pActivity 5.33
- KDR (kinase insert domain receptor): biochemical pActivity 7.44
- NLK (nemo like kinase): inhibitor; biochemical pActivity 5.99

Compound: GW770220A
